Organism: Homo sapiens
Source: ChEA3 tissue library, ovary
Content: genes co-expressed with the factor in samples of this tissue

Co-expressed genes (300):
CA5A, AC073065.3, DFFB, MTRFR, SSTR2, RP11-15G8.1, ZNF670-ZNF695, SCGB3A2, ATXN3, PGBD4, ZNF766, TRMT9B, HTN1, GEMIN6, KCNK6, ADCY2, TMEM45A, NME7, ADAMTSL3, NDUFV3, AC000367.1, MORC4, KLRK1, PSG2, KCNB1,
C4orf36, CLN3, LRRC69, RILPL2, ORC4, OR10J8P, KCNJ6, GPM6A, BTBD7P1, SAG, MORN3, KCNAB1, HNRNPA1P54, FAM221A, RP11-286N22.8, SLC35E3, GCM1, ZNF26, TCTN1, ZNF101, TBC1D8B, ZNF789, PCDHB1, TMEM105, SULT1B1,
TOGARAM2, KIAA2012, RHD, DPPA4, ZNF713, ALG11, ZNF397, APOBEC3C, GSDMA, MAP3K12, PCDHA4, NEGR1, METTL2B, ELMOD3, CACNA1A, RPP14, GSG1, FTO, GDPGP1, DRC11, KPNA5, CCDC122, RP11-307A17.2, PARP15, KLRD1,
HOOK3, ZNF66, GABPB2, DPY19L2P2, ZC3H11D, OPHN1, CYSLTR1, SHOX, KB-1980E6.2, CFAP251, ASTN2, TMEM212, RP4-701O16.5, LY9, GNRHR2, OR2A13P, CYB5R5, TAS2R39, RP11-153I24.5, CCDC125, CHRM5, CCDC90B, RP11-74M13.4, CYP3A5, FAAP24,
CEP43, SWSAP1, TRIM72, CNR2, GRM6, PRR3, LRRC36, MARCKSL1P2, MISFA, CDKL5, SH2D3A, GFI1B, SLC38A6, TMEM182, BORCS8, CCDC169, RP11-192M23.1, REXO1L1P, PLA2G4D, EFCAB11, NPFFR1, SHC4, RND1, HNRNPA1P40, AP4S1,
LRRC57, MPV17L, ANKRD62, FSIP2, FRK, MIPOL1, MDM4, TRIM22, LYRM7, ATAD3C, RP11-44M6.3, RPL32P3, DELEC1, ZNF445, FGF13, FAM241A, ZNF90, TIGD1, ZNF662, MRPS17P1, PABIR3, KRT18P14, ZNF471, ASB4, SETD6,
P2RX5-TAX1BP3, CFAP54, RPAP2, MAP3K7CL, WDPCP, CH17-64J14.4, RP11-346I3.2, IFT20, PRDM7, NAP1L6P, RPL3L, AL356289.1, TSPAN10, RP11-2I17.1, CYP3A43, ACSL6, ZNF726, RPL36AP48, MROH7, MEFV, MYLK3, LRCH3, NSRP1, TCF23, SRRM4,
ACOT11, RP11-434C1.6, RP3-391O22.3, IZUMO2, ZNF788P, RP11-229P13.2, ZNF273, SLC4A1, AL023806.1, ARHGAP15, ASPA, HNRNPA1P28, RP11-484L7.1, ARHGAP28, LRRC37A, RNFT2, RP11-318K12.1, CROCCP3, DSC2, ZPR1, PLEKHM1P1, WHAMMP3, IQCF3, PIPSL, USHBP1,
NTRK3, RP11-65N13.6, TMEM192, MPLKIP, CRX, FAM221B, GYG2P1, NOX5, GOLGA6L22, CD3G, DROSHA, RNF125, MAB21L3, ZNF302, ZBTB8A, SEPTIN7P2, PGM5P2, OR7E59P, TMEM191C, DMAC2L, NOPCHAP1, CLN5, ZNF765, RP11-814E24.1, PROX1,
RAD51D, CNOT2, KLLN, KCNE4, ADAM32, TCEANC2, FXYD5, LAT, AKR1B1P7, RP11-325P15.1, KCNS2, MAGEB10, RP11-1003J3.1, MAN1C1, AC073333.1, PCDHGA6, USP33, AC110926.4, RCBTB2P1, IGHVII-20-3, DMC1, TUBBP1, ODF2L, NEDD4, RP11-629F19.1,
BCL6, DISP2, LDHAL6CP, RP11-310N16.1, HMGB3P11, LIN52, MSH5, HMGB3P22, FBXO48, ACTG1P4, HLA-V, PLA2G4C, KYNU, OR11H3P, ZNF470, SIGLEC9, AC005040.3, PSPN, RP11-420O16.2, RP11-111M22.2, SEPTIN14, KLC4, RBM22P2, PRAMEF18, AGO3,
COL28A1, DZANK1, ATG7, INTU, PRELP, RP11-25J3.2, KLHL33, UGT1A11P, OR7E35P, ZNF554, MOXD2P, CDC73, RIPPLY3, LRMDA, CACNA1D, INO80C, PDE6A, CKAP2L, RP11-187E13.3, CCDC159, CNPY1, ZNF891, ZNF578, RP11-484L7.2, EPB41L4A

Transcription factor: NANOG (Nanog homeobox)
